Gene list: SU8686_PANCREAS
Species: Homo sapiens
Database: Harmonizome dataset CCLE Cell Line Proteomics
Description: Pancreatic Adenocarcinoma cell line (Cancer Cell Line Encyclopedia)
Link: https://depmap.org/portal/cell_line/SU8686_PANCREAS
Set type: cell line
Association: gene-cell line associations by differential expression of genes across cell lines
Measurement: protein expression by mass spectrometry

Genes (340):
SNF8, RPS6KA6, CDCA5, RNF139, TRMT10A, CHN1, IAH1, PPP6R1, MTHFR, FRA10AC1, TTC4, C1RL, SKI, NXN, FHL3, ATP5MG, TXNL1, KMT5A, PRMT7, SKA3, NUDT4, RABEP2, CRMP1, PRPF40B, SLC39A1,
SERGEF, NUMA1, CBL, HLA-C, RPUSD3, CSGALNACT2, BCL2L1, CADPS, KRT85, MAP4, ITGA5, COMMD2, MRPL17, IMPACT, FKBPL, COL11A1, TTI1, ROCK2, RELA, CEP128, IKZF3, METTL5, POLR3G, SH3KBP1, NDUFB10,
PPP4C, MAP3K5, ZNF106, BAG6, XPO1, DPCD, DCDC1, JMJD7, MIER3, SOWAHC, SLC2A8, RBM12B, NFKB2, ABCF2, TP63, BCAP31, IARS1, POLR3C, WWC2, ARHGAP17, RAE1, EIF5, STEAP4, TMEM168, PLG,
VPS13B, ZNF445, MTA1, VTI1B, CSRP3, RPS29, ANKRD52, FBXO6, IGFBP5, SH3BP5, DDX39A, PAN2, HYOU1, KIF15, BRD2, PACSIN1, JUND, MTSS2, MOB2, UBE2C, GTF2A2, TFAP4, TRIB3, GBA1, PARD3,
WDCP, UBE2Q1, MMS19, FAM204A, MED26, RRP12, FAM241A, SEPTIN8, CENPQ, STC2, TCTN3, GUSB, RPL22L1, CERS4, PDSS1, APOO, ECPAS, PAK1IP1, ZKSCAN4, KNSTRN, PRCP, RPS7, LMAN2, PPP2R2A, SAPCD2,
NUFIP1, SCAMP1, RAPGEF6, ACTN1, CLMN, QNG1, EP400P1, HGFAC, DHPS, MAML1, CEL, UBAC2, FBXW7, ASPSCR1, IPO11, WWOX, HTRA2, GINS3, PDE12, LIN9, BLOC1S3, TMBIM6, ZNF787, ANXA7, ERCC6L,
SOX9, CHAC2, IL13RA2, PEF1, CLK2, EMC1, PATJ, UAP1L1, HLA-B, GPBP1L1, RPS2, ABHD12, DLG1, UBAP2L, NUCLEOLIN, INPP1, TUBB2A, STMN1, RFC4, IFT74, VTI1A, COL6A3, KARS1, EIF2AK4, HMGN5,
ABHD14B, DDR2, IKZF5, CTNNBIP1, KANK2, TMOD3, NAA38, CCDC92, COG8, ORC3, INTS1, NKIRAS2, CCM2, SUFU, PCYT2, MSI1, RPL7, FEM1B, LEMD2, GOLPH3, CD99L2, ERP29, RPL10A, DDHD1, UBXN7,
IWS1, NAT1, TPM4, CHMP1B, DAGLB, KCTD15, HEATR3, VPS16, CLPP, SEH1L, ITFG2, FLOT2, RPL37, ALKBH5, ZNF185, ARFGEF1, UBE3B, PPIP5K1, ERI3, PSMD3, ING5, PRPS1, SHARPIN, UBE2H, FARSB,
CACNA2D1, CORO7, HPRT1, MMUT, EBNA1BP2, YIPF1, FER1L4, SYP, DYNLRB1, OBI1, ANXA2, SMOC1, MAT2B, MRPL50, PRKCQ, OSBPL9, ARSL, HNRNPL, POLE, RDX, USP9X, POLB, INTS15, E4F1, USP19,
SLC35F2, NEK9, TSC22D3, LRRC8E, POLR1G, POLA1, GSDMD, TAF4, PHLPP1, PPP2R2D, TOR3A, ARGLU1, PRR15, SLC7A2, IGF2R, COMMD1, CAD, NCR3LG1, UBXN1, ZNF217, SCLY, HSPB8, SRBD1, POLD3, CHMP2B,
SLC35A3, PPP5C, TLCD3A, YAP1, UBE2G2, VGLL4, DCTN6, SHOC2, ZHX3, SYNGR1, CDC42EP4, EHF, POC1B, BCKDHA, TMEM164, RPS16, POLR2B, PRKAA1, PRKAR1B, IRAK4, SEMA4B, RASSF7, FILIP1L, LEPROT, DEFA6,
ABCB7, TGFBR3, C14orf119, TESC, SLC6A2, PPME1, ITGB1, PSAT1, ITSN1, GYS1, KLC1, SPTBN1, SP4, CABLES1, ABITRAM, YARS2, PRPF19, DIPK2A, WASHC3, GIT1, RPS26, SERPINB6, LSAMP, DNM1L, CETN2,
LRCH1, ANKS1A, SEPHS1, RAB9B, ACBD5, BRCA1, PURA, RAB34, AIFM1, PPIG, TSLIG3A, IQCN, MIA2, CNTROB, DIAPH2
